Gene list: GYS1
Species: Homo sapiens
Database: Harmonizome dataset Pathway Commons Protein-Protein Interactions
Description: glycogen synthase 1 (muscle). The protein encoded by this gene catalyzes the addition of glucose monomers to the growing glycogen molecule through the formation of alpha-1,4-glycoside linkages. Mutations in this gene are associated with muscle glycogen storage disease. Alternatively spliced transcript variants encoding different isoforms have been found for this gene.[provided by RefSeq, Sep 2009] (NCBI Entrez Gene Database, 2997)
Link: http://www.ncbi.nlm.nih.gov/gene/2997
Set type: interacting protein
Association: protein-protein associations from low-throughput or high-throughput protein-protein interaction data
Measurement: association by data aggregation

Genes (885):
AAK1, AASDHPPT, ABCD3, ACACA, ACADM, ACOX1, ACSL4, ACTA2, ACTB, ACTBL2, ACTN1, ACTN4, AFG3L2, AGL, AGO1, AGO2, AHCY, AHCYL2, AHNAK, AIFM1, AIMP1, AIMP2, AKAP11, ALB, ALDH2,
ALDH3A2, ALDH9A1, ALDOC, ALKBH2, ALYREF, AMOT, AMPD1, ANK2, ANKRD17, ANP32A, ANXA1, ANXA2, ANXA4, ANXA7, AP2A1, AP2B1, AP2M1, APOBEC3B, APP, ARF1, ARFGEF2, ARG1, ASAH1, ATG12, ATG14,
ATG16L1, ATG2A, ATG3, ATG4B, ATG5, ATG7, ATP2A2, ATP5F1A, ATP5F1B, ATP5F1C, ATP5MG, ATP5PO, AURKA, AURKB, AZI2, BAIAP2L1, BCAP31, BCKDHA, BECN1, BMP2K, BRCC3, BRIX1, BUB3, C11orf58, C18orf32,
C1QBP, CACYBP, CAD, CALCOCO2, CALM1, CALML5, CALR, CAMK1D, CAMK2D, CAMK2G, CAMKK2, CANX, CAPRIN1, CAPZB, CARM1, CAT, CAVIN1, CBR3, CCT2, CCT3, CCT4, CCT6A, CCT7, CCT8, CDC42EP1,
CDC5L, CDK3, CDK4, CEP170B, CFL1, CHEK1, CHLSN, CHMP2A, CIRBP, CKAP4, CLIC1, CLINT1, CLPB, CLTC, CLTCL1, CNN3, COPA, COPB1, COPB2, COPE, COPS5, COXFA4, CPSF6, CRKL, CSE1L,
CSNK2A1, CSNK2B, CSRP2, CSTB, CTPS1, CTPS2, CTSA, CTSD, CTTN, CUL1, CUL3, CWC15, CYP2C8, CYP4Z2P, DARS1, DAZAP1, DCD, DDB1, DDOST, DDR1, DDX1, DDX17, DDX20, DDX21, DDX24,
DDX27, DDX3X, DDX5, DEPDC7, DFFA, DGAT2L7P, DHX15, DHX30, DHX9, DLAT, DLD, DLST, DMWD, DNAAF4, DNAJB1, DNAJC10, DNAJC13, DNAJC9, DOK1, DSC1, DSC2, DSG1, DSP, DUT, DYNC1H1,
DYNC1I2, DYNC1LI1, DYNC1LI2, DYNLL1, ECH1, ECPAS, EDARADD, EEF1A1, EEF1A2, EEF1B2, EEF1D, EEF1G, EEF2, EFTUD2, EIF3A, EIF3B, EIF3C, EIF3D, EIF3E, EIF3G, EIF3H, EIF3I, EIF3L, EIF4A1, EIF4G1,
EIF5A, EIF5A2, EIF5B, ELAVL1, ENO1, ENO2, EPB41L3, EPDR1, EPM2A, EPPK1, EPRS1, EWSR1, EXOSC10, EXOSC9, EZR, F7, FAM120A, FAM91A1, FANCI, FARSB, FASN, FBXO22, FER, FLCN, FLG2,
FLII, FLNA, FLNB, FLNC, FNIP1, FTO, FTSJ3, FUS, G3BP1, GABARAP, GABARAPL1, GABARAPL2, GAK, GANAB, GAPDH, GART, GBE1, GCK, GCN1, GEMIN4, GEMIN5, GFAP, GFM1, GFM2, GFPT1,
GMPPA, GNL3, GNPAT, GOLGB1, GPATCH4, GPC4, GPC6, GPHN, GPI, GPN3, GPRC5A, GPX4, GRB2, GRK5, GRWD1, GSK3A, GSK3B, GSN, GSTP1, GTF2I, GYG1, GYG2, GYS2, H1-10, H1-2,
H2AC4, H2BC13, H2BC21, H4C6, HACD3, HADHA, HADHB, HCFC1, HDAC6, HECTD1, HK1, HK2, HK3, HMGB1, HNRNPA1, HNRNPA2B1, HNRNPA3, HNRNPAB, HNRNPC, HNRNPD, HNRNPDL, HNRNPF, HNRNPH1, HNRNPH2, HNRNPH3,
HNRNPK, HNRNPL, HNRNPM, HNRNPR, HNRNPU, HNRNPUL1, HOXB9, HOXC9, HPRT1, HRNR, HSD17B10, HSD17B12, HSD17B4, HSP90AA1, HSP90AA2P, HSP90AB1, HSP90B1, HSPA1B, HSPA1L, HSPA4, HSPA5, HSPA6, HSPA7, HSPA8, HSPA9,
HSPB1, HSPD1, HSPE1, HSPH1, IARS1, IDS, IGF2BP1, IGF2BP3, IGHG2, IGHM, IGKV1-5, IKBKE, ILF2, ILF3, IMMT, IMPDH2, IPO5, IPO7, IQGAP1, IQGAP2, JUP, KARS1, KBTBD6, KBTBD7, KEAP1,
KHSRP, KIF5B, KPNB1, KRI1, KRT1, KRT10, KRT13, KRT14, KRT15, KRT16, KRT17, KRT18, KRT19, KRT2, KRT24, KRT3, KRT33B, KRT4, KRT5, KRT6A, KRT6B, KRT6C, KRT7, KRT75, KRT76,
KRT77, KRT78, KRT8, KRT80, KRT82, KRT85, KRT9, KTN1, KYAT3, LAMB2, LANCL2, LARP1, LARP4B, LARP7, LARS1, LDHA, LETM2, LGALS3BP, LGALS7B, LGMN, LIMA1, LLGL1, LMNA, LONRF2, LRRC1,
LRRC15, LRRK2, LSM2, LYAR, LYZ, MAP1B, MAP1LC3B, MAP1LC3C, MAP3K11, MAP3K15, MAP3K5, MAP3K6, MAPK11, MAPK14, MAPK8, MAPKAPK5, MARK2, MARK3, MARK4, MARS1, MAST3, MATR3, MAX, MCM3, MCM5,
MDH2, MDN1, MELK, MEPCE, MICU1, MIF, MLEC, MLF2, MOV10, MRE11, MRPL15, MRPL41, MRPL44, MRPL58, MRPL9, MRPS11, MRPS16, MRPS21, MRPS31, MSH6, MTDH, MTHFD1, MVP, MYBBP1A, MYH10,
MYH9, MYL12B, MYL6, NACA, NAP1L1, NAT10, NBR1, NCOA7, NEDD4, NEK9, NET1, NHLRC1, NIF3L1, NIPSNAP1, NIPSNAP2, NME1, NONO, NOP2, NPM1, NQO2, NRBF2, NRDC, NSF, NSMAF, NSUN2,
NUAK1, NUCLEOLIN, NUDT1, NUDT21, NUMA1, NUP160, NUP188, NUP210, NUP214, NUP42, NUP88, NUP93, NXF1, OTUD5, PABPC1, PABPC4, PABPN1, PAICS, PARK7, PARP1, PARS2, PASK, PCBD1, PCBP1, PCBP2,
PDCD2L, PDIA3, PDIA4, PDIA6, PDPK1, PEX5, PFN1, PFN2, PGAM2, PGK1, PHB1, PHGDH, PIGK, PIK3C3, PIK3CG, PIK3R4, PIM1, PIN1, PIP, PKLR, PKM, PKN1, PKN2, PKP1, PLEC,
PLOD1, PLOD3, PLRG1, PLS3, POF1B, POLR1A, POLR1C, POLR2A, POLR2G, PPIA, PPL, PPM1G, PPP2CA, PPP2R1A, PPP2R2B, PPP2R2C, PPP2R2D, PRDX1, PRDX2, PRDX3, PRDX4, PRDX6, PRH2, PRKAA1, PRKAA2,
PRKAB1, PRKAB2, PRKACA, PRKAG1, PRKAG2, PRKAR1A, PRKCA, PRKCD, PRKCI, PRKCSH, PRKDC, PRMT1, PRMT5, PRPF19, PRPF31, PRPF38B, PRPF39, PRPF6, PRPF8, PRPH, PRRC2C, PSMA2, PSMA4, PSMA6, PSMA7,
PSMB1, PSMB2, PSMB4, PSMB5, PSMC1, PSMC2, PSMC3, PSMC4, PSMC5, PSMC6, PSMD1, PSMD11, PSMD12, PSMD13, PSMD2, PSMD3, PSMD4, PSME3IP1, PTBP1, PTK2B, PTPRA, PUF60, PWP1, QARS, QPCT,
RAB15, RAB1A, RAB33B, RAB39A, RAB7A, RABGAP1, RACK1, RAD54L2, RAN, RANBP2, RANBP6, RANGAP1, RARS1, RB1CC1, RBBP4, RBBP6, RBBP7, RBM14, RBM34, RBM39, RBMXL2, RCBTB1, RCC2, RCN2, RDX,
RGPD4, RNF138, RNH1, RO60, RPF2, RPL10, RPL10A, RPL10L, RPL11, RPL12, RPL13, RPL13A, RPL14, RPL15, RPL17, RPL18, RPL18A, RPL19, RPL21, RPL22, RPL23, RPL23A, RPL24, RPL27, RPL27A,
RPL3, RPL30, RPL31, RPL35A, RPL36, RPL36AL, RPL37A, RPL4, RPL5, RPL6, RPL7, RPL7A, RPL8, RPLP0, RPLP1, RPLP2, RPN1, RPN2, RPS10, RPS11, RPS12, RPS13, RPS14, RPS15A, RPS16,
RPS17, RPS18, RPS19, RPS2, RPS20, RPS21, RPS23, RPS24, RPS25, RPS26, RPS27, RPS28, RPS29, RPS3, RPS3A, RPS4X, RPS5, RPS6, RPS6KA1, RPS6KA3, RPS6KA4, RPS6KA6, RPS7, RPS8, RPS9,
RPSA, RPTN, RRBP1, RSL1D1, RTCB, RUBCN, RUBCNL, RUVBL1, RUVBL2, S100A11, S100A16, S100A8, S100A9, SAFB2, SAMHD1, SART1, SCRIB, SDE2, SDHA, SDHB, SEC23A, SEC24A, SEC24B, SEC24C, SEH1L,
SERBP1, SERPINB13, SERPINB2, SERPINB3, SERPINB4, SET, SF3A1, SF3B1, SF3B2, SF3B3, SF3B4, SFN, SFPQ, SGPL1, SH3GLB1, SH3GLB2, SH3PXD2A, SIK2, SIK3, SIRT2, SLC25A3, SLC25A5, SLC27A4, SLC5A3, SLX1B,
SLX4, SMC1A, SMC4, SNRNP200, SNRNP70, SNRPB, SNRPC, SNRPD1, SNRPD2, SNRPD3, SNRPE, SNRPG, SPR, SPTAN1, SPTBN1, SPTLC1, SQSTM1, SRP14, SRP72, SRP9, SRPK1, SRRT, SRSF1, SRSF3, SRSF5,
SRSF7, SSB, SSBP1, SSR4, STAU1, STBD1, STIM1, STIM2, STK10, STK3, STK4, STRAP, SUB1, SUPT16H, SURF4, SYK, SYNCRIP, TAF1, TAF15, TAGLN2, TANK, TBC1D15, TBC1D2B, TBC1D4, TBK1,
TBKBP1, TCOF1, TCP1, TECPR1, TENM3, TEX10, TF, TFG, TGFBRAP1, TGM1, TGM3, TIA1, TIAL1, TIMM50, TK1, TMED10, TMED2, TMED9, TMEM109, TMEM160, TNIK, TNK1, TNK2, TNPO1, TNRC6B,
TOP1, TOP2B, TP53, TP53BP1, TPR, TRA2A, TRAP1, TRIM21, TRIM28, TSR2, TTLL12, TUBA1B, TUBA1C, TUBA4A, TUBB, TUBB1, TUBB4B, TXN, U2AF2, U2SURP, UBA5, UBA52, UBC, UBE2O, UBR5,
ULK1, ULK3, UPF1, USP10, USP11, UVRAG, VARS1, VCP, VDAC2, VIM, VPS18, VPS33A, VTN, WBP2, WDFY3, WDR11, WDR45B, WDR6, WDR77, WDR82, WIPI1, XPO1, XRCC6, XRN2, YAE1,
YBEY, YBX1, YTHDC2, YWHAB, YWHAE, YWHAG, YWHAQ, YWHAZ, ZNF282, ZNRD2
